# NCI-H1573

Organism: Homo sapiens
Source: Harmonizome dataset GDSC Cell Line Gene Expression Profiles
Set type: cell line
Association: gene-cell line associations by differential expression of gene across cell lines
Measurement: gene expression by microarray

disease: adenocarcinoma (lung primary) (Cell Line Ontology, CLO_0008002)

High expression (219):
MYBPC1, UBE4A, UGDH, MSMO1, GCLC, CST3, ABCC2, TSSK2, PGD, SCD, SFTPD, CES1, KLHL2, EGF, ASPH, STN1, ST7, IGLC2, CAPZA2, LAMTOR3, NR4A2, IFT27, TMEM59, KCNV1, CYP4F11,
SRPRA, LRRC23, CHPT1, ALDH3A1, COQ9, PGK2, PDK4, TMEM134, BPNT1, SDHB, CPS1-IT1, ADIPOR1, GJA3, DNASE1, PRDX1, IDH3G, PER2, KRT10, PSCA, ZNF281, TXNRD1, LANCL1, NR4A1, IL21, CABYR,
PPCS, CEACAM6, ARCN1, SLC6A6, INTS6, CRHR2, KCNK15, CACNG5, MSMB, CLDN8, HLA-DQB2, SUCLG2, FGFBP1, ACSL1, CETN2, MS4A12, LANCL2, SRCAP, CPE, UQCR10, PIP, AREG, INSL4, FGF23, ATF7,
AKR1A1, PPP1CB, FBXW10B, NDUFS1, GATB, PIGV, NXT1, PTPRM, CPS1, ETFDH, KCNQ1DN, G6PD, NDUFA10, ALDH3A2, ETFA, UROS, MAGEA4, GPR32, ASCC2, CYP4F12, PCDHB1, CMTM8, CLEC7A, HK1, VOPP1,
NTS, ARHGEF12, TDP2, SEC61G, GPR27, ACSM1, DEFA6, ADAMTS7, TMED3, TRHR, AKR1B10, MTHFSD, AMOT, TRIM29, EGFR, BICDL1, CYP4B1, CYP4F3, NDUFV2, PEX12, AZGP1, POMT2, KDM5C, RAB27B, FOXJ1,
FBP2, PRG3, KIAA0319, NUDT13, SNX19, ABCC1, MALL, ARL6IP5, LDHC, CBR1, LINS1, VDAC2, ANGPTL4, SAT1, CNNM1, MRPL44, GRAMD1C, ALDOB, BDH2, YIPF1, BMP8B, OPN3, ATP1B4, CYP39A1, NAT8,
UPK1B, KNG1, MET, ATP5PO, DPAGT1, FGA, PRM1, YIPF6, COX7B, NGRN, XBP1, SOS2, DAD1, LOC57399, KCNC4, NDUFB3, IFNA7, RHOBTB2, CIB1, STYK1, MAOA, PPY, CAV1, GCNT3, PAX1,
MAGEA1, IL12B, CNGB3, NDFIP1, FETUB, CHMP1B, IRAK1, PITPNM3, IMPG1, MYL3, EGR2, MYO5C, DUSP1, FAM13A, BBS4, POU1F1, RAP1GAP, MAGEB2, LGSN, CFD, LILRB2, MAGEA5P, DNAJC17, CYP4F8, OR2F2,
ABLIM1, SPINK5, MBL1P, ALDOAP2, FSHB, MSI1, VEGFD, NIPAL3, HARS2, PPP1R7, FA2H, DNAJC4, GSTT1, TBC1D8, YOD1, UBQLN3, NME8, MPV17, HERC4

Low expression (217):
CKAP5, EXOSC2, POLR1C, CTDP1, POLRMT, INPP5E, ZNF473, SFTPB, TMEM163, ZKSCAN3, SET, PTBP1, THOP1, PKN1, CDK13, PPP6C, HEXA, ILF3, EEF1G, LSM8, ZCCHC8, PSPH, RALGDS, SMARCA4, PAXIP1,
RNASEH2A, FBL, ZNF318, PFDN6, GEMIN4, KHSRP, NUP98, G3BP1, SAP130, FCHSD2, KHDRBS1, PSIP1, UGGT1, NPAT, CIT, USP16, POLE, SRPK1, TGS1, CDC5L, SNRPB, MRPS2, BAX, HIRA, ECHDC1,
EIF3B, CCT8, HNRNPK, ATF7IP, CDK19, NOD1, DDX31, LYRM4, KIF2A, U2AF2, PRPF40A, CSNK2B, SEPTIN7, ERCC8, ASTE1, ICE1, RCC1, RUVBL2, IVD, TRAF6, ALG9, USP12, RBM38, LAX1, H1-4,
SOX5, PANK2, THAP1, TENT4A, SPEG, BTN2A1, NSMAF, HNRNPUL2, TEX10, E2F3, GTF2H4, SND1-IT1, CELF1, ST3GAL2, WRAP53, SNRK, H2AZ2, NPFFR1, CCDC14, PARP3, ACADS, APOBEC3C, MTPAP, PXMP2, TARDBP,
MAPK14, TTF1, SETD2, FBXL12, RPA1, MKRN1, CMTR1, SIRPA, DENR, HMBOX1, CLTA, MTMR6, DIMT1, NISCH, GDF11, HAUS6, UBR2, SAE1, AIMP2, RALA, GAPDHS, SMAD7, RABEPK, HSPA14, ZNF189,
TAF6L, GNL3L, POLD2, ING3, QTMAN, ACVR2B, ERCC3, CNPY3, RPS19, DDX39A, POLA2, DDX56, ATXN7L1, STK4, ZNF552, SLC25A51, SECISBP2, RNF38, CHCHD2, ACOT7, ZNF324, F2R, ZNF212, CDK4, CIZ1,
ZNF22, SNRPA, ANAPC2, BFAR, ZBTB22, POLD1, ANP32B, RPS16, NUP43, TNKS2, SLC49A3, LMNB1, NPM1, PRPF19, WDR3, SNRPD3, LYPLA1, UBP1, ERC1, SMC5, ZNF76, TIMM50, ZNF430, VPS41, PILRA,
GINS1, ZNF146, ZNF395, SLC36A1, SMARCC1, MAPRE1, KPTN, TBCC, MCAM, CCT6A, ZBTB24, RPL15, SURF2, LSM14A, TJAP1, UBA52, BRD3, COL11A2, PAPPA2, BRD9, POLR2I, RCL1, MYLIP, HRAS, TRPV2,
UBA2, KCNH2, PRR3, ATG16L1, SNX5, GARS1, GNAZ, RFXANK, SFT2D2, PKIG, YTHDF3, DYRK2, MCM6, UBE2C, KIF23, NUP153, CPA2
